Organism: Homo sapiens
Source: ChEA3 tissue library, urinary
Content: genes co-expressed with the factor in samples of this tissue

Co-expressed genes (300):
PGA5, GLUD1P3, XX-FW81066F1.2, SRP54-AS1, RP11-505K9.4, STRIP1, RP11-343C2.9, CTD-2285G11.1, RP5-937E21.8, BMS1P21, AC016582.2, RP11-407P15.1, VPS11, RP11-193F5.4, RP4-614O4.11, LA16C-306E5.2, SUGT1P1, WASHC2FP, FAM187B2P, RP11-27I1.4, RP11-403I13.9, PGBD4P3, PFN1P3, AC018804.6, MIPEPP3,
FAM86HP, DEFB109D, RAB40AL, AC213203.1, RP11-369J21.13, RP11-84A14.6, AC090958.5, H3P4, OR52V1P, RP11-23J9.6, BMS1P7, RP11-508N22.9, SIGLEC22P, PKD1L3, CTD-2313N18.7, LMO7DN, LGALS9DP, AC007272.3, RP11-73B2.6, CCL27, TRGV1, MISFA, AC130709.1, RP11-403F21.4, AP002884.2,
RP11-119D9.4, MRPL35P3, WASHC2EP, RP11-77K12.5, ZNF705EP, TRGV3, RP11-236F9.2, PPP1R2P1, SMURF2P1, AC023908.1, TSTD3P, AC055876.1, RP11-727A23.1, CR848007.2, ANTXRLP1, REP15, CYP2G1P, AGAP13P, SPTLC1P1, OR2A1, RP11-474N8.9, RP11-157L3.6, GS1-259H13.13, RP11-123K3.4, RP11-50E11.2,
TEX12, RP11-301M17.1, RP11-23J9.7, CTXN2, XXBAC-BPG181B23.6, RP3-465N24.5, C14orf180, CCDC192, SYNJ2BP-COX16, BEND3P3, RP11-885B4.2, RP11-402G3.5, GLUD1P2, ZBTB45P1, FAM86FP, IDSP1, MRPS31P4, RP11-382B18.5, RP11-104G3.2, RP11-697N18.3, OR6E1P, FAM238A, RP11-586K12.13, RP11-119F19.4, CYP4F25P,
OR5AH1P, RNASE3, PFN1P4, NPPA, PTCHD3P1, RP11-402G3.3, RP11-100G15.12, CEP164P1, ADAM21, ENPP7P1, RPL23AP51, RP11-58C22.1, PRSS51, RP11-262H14.11, RP3-511B24.5, TEX21P, RPS21P4, RP11-96L14.7, RP11-605P22.1, MBL1P, RPS4XP16, RP1-302G2.5, ANKRD62P1, PFN1P8, CCDC196,
RP11-403P17.5, TRIM26BP, OR52H2P, BTNL10P, RP11-795F19.5, RPL23AP53, RP11-1223D19.2, BRD3OS, SLC30A5, AC004381.8, ZNF705A, NR2E3, RP11-134E15.1, CTD-2666L21.1, EEF1DP2, RP11-266K4.1, RP11-69H7.2, GJA9, RP5-875O13.6, ESRRAP2, YTHDF3, PSPC1P1, AGAP10P, RP11-213G2.1, TRGV2,
GCSHP3, TBC1D26, TAS2R12P, AC243587.1, HMGN2P5, HMGN2P28, ULK4P2, RP11-134G8.6, ZBTB32, PARP4P3, PFN1P6, BMS1P12, CHRM1, AC144568.4, GLUD1P6, RP11-100G15.10, C1QTNF9B, HNRNPA1P7, HCG27, RP11-214K3.25, HMGN2P27, RPS3AP34, RP11-763B22.3, OR7E47P, MBLAC1,
RFPL1, RP13-210D15.4, GPR79P, RP11-756A22.7, NOL12, ZNRF2P2, PHF24, AC131097.4, OR3A3, LINC00674, UBXN8, RP11-475I24.9, ZNF57, RP11-15H20.8, MICE, OR5BK1P, RPS10P2, RP11-303G3.6, RIOX1, E2F4, RP1-172H20.4, NKAPP1, NRN1L, RP11-81A22.5, AC005779.2,
C20orf204, AC010547.9, OR51K1P, GOLGA8M, RNASE2, RP11-322E11.6, RP11-453E17.3, RP11-295P9.13, ACOT6, ACKR5, CATSPERZ, PPP1R2, ST7, KRT18P12, RP11-340E6.1, CTC-295J13.3, RP11-727A23.8, RP11-10K17.3, CHRNB2, C16orf46, SPDYE18, RP11-506K19.1, KRTAP5-2, SIGLEC16, RP11-343C2.7,
PDE4DIPP4, HSFY2, RNASE4, RP11-113D6.10, AC027682.1, CLDN34, ADAM20P1, BMS1P4, RP11-12A20.13, HMGB1P35, CH17-13I23.3, RP11-141C7.5, ENPP7P3, PDPK2P, FAM91A1, RP11-903H12.5, SCAMP1, IGKJ2, VMA12, RP11-74M13.5, AC092835.2, DEFB109B, TPTE2P3, RPL23AP34, TPTE2P6,
ANG, RP11-204M4.2, PDXDC1, SPAAR, RP11-111F5.5, RP11-346J10.2, HCG22, RP11-848G14.2, RP11-6L6.2, VENTXP6, RP11-244K5.6, RPSAP41, AC007389.1, RP11-146B14.1, TDH, SAPCD1, OR2A42, INCA1, KCNK4, NUDT7, LILRA3, IGHE, AP003419.11, POM121L9P, PTP4A1P6,
KDM8, LRRC37A6P, RP11-12A20.11, AF011889.5, RP11-574K11.31, FAM86B2, HMGN2P36, CCPG1, AC018735.1, NDUFV2P1, RP13-33H18.1, KLRA1P, RP11-472I20.5, ORAI3, CDIPTOSP, SAA2-SAA4, RP11-404P21.9, RP4-777O23.3, NINJ2, FAM90A12, RP11-690I21.3, RP11-6B6.3, RP11-643G16.4, TIRAP, ABHD16A

Transcription factor: ALX3 (ALX homeobox 3)
